Organism: Drosophila melanogaster
Source: ChIP-Atlas target genes
Method: ChIP-seq peaks within 1 kb of the transcription start site, averaged over public experiments; at most 1,000 genes are listed

Genes ranked by mean peak score (1000):
unc-5, Galphai, CG6073, His4:CG33909, His4:CG33905, His4:CG33903, His4:CG33901, His4:CG33889, His4:CG33887, His4:CG33885, His4:CG33883, His4:CG31611, CG34130, RpL30, ORY, Tpst, CG46311, nemy, His3:CG33866, His3:CG33863, His3:CG33860, His3:CG33857, His3:CG33854, His3:CG33851, His3:CG33848,
His3:CG33845, His3:CG33842, His3:CG33839, His3:CG33836, His3:CG33833, His3:CG33815, His3:CG33812, His3:CG33809, His3:CG33806, His3:CG33803, His3:CG31613, sgll, CG2993, Tlk, ro, T48, His3:CG33830, His3:CG33827, His3:CG33824, His3:CG33821, His3:CG33818, Rala, CG42788, Socs36E, CG17681,
tun, CG8249, Tpi, TER94, cib, Abl, Mpcp2, CG43246, Sar1, Lac, Vha55, Snx3, PhKgamma, CG32486, PAN3, CG42340, CG3918, Svil, N, CG3548, ATPsynF, shot, CG3358, Myo31DF, CG6094,
Sap-r, Abd-B, CG1354, Meltrin, Snp, CG13501, Wdr62, CG31279, Ald1, csw, Ziz, RpL23A, CG3009, CG17746, spirit, CG12065, mRpL13, CG10602, Dis3, Rrp5, Pi3K92E, Lrrk, RpL22, Obp28a, Vha68-2,
Sirup, CG7227, Tsp42Ee, Tsp42Ed, CG6154, cnn, Golgin97, His2A:CG33865, His2A:CG33862, His2A:CG33850, His2A:CG33847, His2A:CG33844, His2A:CG33841, His2A:CG33838, His2A:CG33835, His2A:CG33832, CG4293, Appl, His2B:CG33910, His2B:CG33902, His2A:CG33808, Sox14, betaCOP, Rtnl1, IntS6,
CG6966, Rtel1, His2B:CG33908, His2B:CG33906, His2B:CG33900, His2B:CG33888, His2B:CG33886, His2B:CG33884, His2B:CG33880, His2B:CG33878, His2B:CG33870, Tfb5, CG31917, Adf1, CG33170, CG33169, raskol, His2B:CG33904, His2B:CG33898, His2B:CG33896, His2B:CG33894, His2B:CG33892, His2B:CG33890, Eip75B, inc,
His2B:CG33876, His2B:CG33874, His2B:CG33872, sowah, smg, CG5087, His2B:CG33882, Atxn7, gudu, CG5149, grn, Akt, mbc, Nup98-96, CG12054, ATPsynC, Rubicon, kek4, Dpit47, His2B:CG33868, px, Esyt2, CG10600, CG14795, RpL23,
CG13531, Lk6, Toll-7, Msp300, alph, CG8173, CG31041, RpS28a, Mgat2, Axn, Hacd2, lectin-22C, Su(dx), CG8306, IP3K1, ush, kuz, B4, prage, Adar, CG3626, BTBD9, Atg8a, PAN2, AIMP1,
UQCR-Q, CG14657, CG6621, Men-b, CG6051, Lnk, Mhcl, Mfe2, Top2, CG10026, Gyf, RpL41, NaCP60E, ftz-f1, CG7920, cnc, shn, jumu, jar, CG2924, Rbfox1, Hsp70Ba, His4:CG33899, His4:CG33897, His4:CG33895,
His4:CG33893, His4:CG33891, CG11964, aux, CG31516, Rbp1-like, CG11362, Snx27, trbd, dmt, P5cr-2, CG5823, alt, CG7655, GstE12, Atox1, CG9902, Cftr, aqz, Ugt316A1, Sfxn2, sdt, Gdap2, mib1, htk,
ec, RpL7, Ripalpha, Fhos, Mob2, RhoU, Naxe, RpS29, eIF4G2, CG33111, dmpd, fwd, Oatp74D, CG13430, BORCS7, RpL11, Rab26, Pc, SelT, CG6333, caps, dco, dod, tko, Ptpmeg2,
Unc-76, CG16903, Aps, Gpdh1, pico, bun, Fkbp59, zpg, Rexo5, Sfp26Ad, Snoo, Nup205, mthl14, E(bx), Hnf4, lace, snRNP-U1-C, gukh, bbg, mam, Pi3K68D, cic, Dlg5, CG4970, hppy,
CG31729, CG2059, CG1677, p23, Hers, wun, NAT1, CG5273, InR, AGBE, CG4238, CG13917, Su(z)2, Gug, CG6983, Tsp42Ea, CG30159, CG1142, cindr, mor, Hel89B, Glyp, stx, ras, Drp1,
for, GstS1, CG7692, CG11050, RYBP, Fmr1, CG9171, beta-PheRS, Pym, yem, Ctl2, SNF4Agamma, fl(2)d, CG13339, Myd88, Eip63E, Nuak, CG9175, Roc2, Buffy, Mbs, smash, Fntb, cyst, hoip,
Pka-C1, Atpalpha, D19B, CG43293, CG42663, CG7231, Sfxn1-3, RhoGAP18B, RpS11, Mat1, dup, SRPK, Best1, esc, glec, CG15531, rut, Set2, CG1998, alphaTub84B, Tailor, bin3, Ubc6, bel, CG11788,
CG10444, Unc-115a, CG13912, RabGGTa, Gdh, ctrip, CG6791, Sf3a1, Irc, Idh, Exn, THADA, Gp150, CG31637, Srrm1, Pomp, ast, S, klar, Sxl, Pde11, Rab2, Mob4, CG13306, Aldh-III,
Spec2, RpL13A, Dph4, PlexB, DPCoAC, CG5180, egl, CG13560, RpS30, nej, CG7737, Pde8, unc, mub, CG15445, bcd, Wdr92, Prestin, raw, CG30195, CG2852, nrv2, Trpm, Ltn1, CG9300,
CG18011, Taf1, Sfmbt, CG5439, CG43925, CG12236, CG15025, Pits, Trc8, Dpm3, PolrMT, CG14339, KrT95D, Klp98A, AdipoR, Jasper, CG15528, CG13096, Lpin, ssp3, heph, CG8675, CG5674, RNASEK, CG2003,
HmgZ, crp, Ufd1, NaPi-III, Lrr47, Fatp1, Cbl, pkaap, ScpX, CG17597, Mnr, Mgat1, CG43308, Shmt, CG3726, DJ-1alpha, zf30C, Spt20, dlp, RecQ5, Vps33B, Fur1, yrt, CG4174, CG13380,
E(Pc), AGO2, sick, Sesn, CG46429, TfIIEalpha, jagn, CG5916, Mic26-27, CG4259, pyd, TfIIA-S, EDTP, RhoGEF3, Echs1, AMPdeam, Pli, cu, Sirt2, CG4360, spg, Apc, Tm1, sra, Bin1,
CG4502, CG9932, RpL37-1, CG2017, nero, CG1910, Lasp, Dab, CG43954, cno, Hr39, CG31626, 18w, RpS21, Mapmodulin, CG30122, CG32196, Mnn1, fy, emb, Cpr, Rpp20, COX6B, CG33932, CG18809,
mtgo, CG3407, Eaf, Drat, CG2519, RpL3, CG6693, drongo, Plc21C, gro, CG3164, MCU, RFeSP, woc, psq, CG9018, ACXD, CG3036, CG5510, Nedd4, Capr, Eip74EF, bbc, kibra, Nsf2,
Shrm, Pfrx, hpo, CG15120, Hsp70Bb, TRAM, Mef2, e(y)3, Rcd-1, COX7AL2, Etf-QO, frtz, Phs, Hsc70-4, apt, Baldspot, crol, loco, LeuRS-m, Dhc64C, btd, p47, CG17834, Frl, FBXO11,
CG13484, Strip, Gtpx, CG31021, CG2246, CLIP-190, His2B:CG17949, galectin, Sirt1, PpV, DnaJ-H, NUCB1, mus301, Setx, CG5953, SCaMC, tara, unk, CkIalpha, Rop, Ras64B, RpS20, CG17271, Df31, G9a,
CG3038, CheA56a, lilli, NTPase, tws, CrebB, CG3104, Act42A, Prx2, Ten-m, CG4612, Brca2, nsl1, Pgant9, dre4, RpL17, cos, Dhx15, RpL32, CG7943, Mettl3, CG31176, RhoGAP71E, CG7656, Oatp30B,
Fib, CG3085, Sulf1, nanos, CG11779, Rab32, Oda, eEF1alpha1, fs(1)N, DAAM, wake, CG31145, CG32267, CG14971, coro, CycB, Syn2, bol, Uba1, dome, Ubqn, Tak1, pst, Sec63, CG12163,
oc, CG8788, CG44286, Tgi, SmD3, vig, lmgB, lmgA, CG10433, Cpsf160, Asx, fs(1)h, Cyfip, Fkbp39, stl, ckn, trx, Cyt-b5, CG13192, Jupiter, CG31122, pnut, nrv1, CG9674, mRpL11,
HtrA2, nclb, CG30016, CG30015, pigs, mRpS26, CG13698, CG9776, CG14645, mys, mthl10, His2A:CG33829, His2A:CG33826, His2A:CG33823, His2A:CG33820, His2A:CG33817, His2A:CG33814, His2A:CG31618, CASK, Pvr, ATP8A, CG5886, CG14545, milt, eIF2Bepsilon,
Ocrl, Psc, oaf, Slh, BORCS6, udd, Cul4, RpL15, CAP, CG2991, Galk, CG5068, RpL14, Nelf-E, CycA, ASPP, Ttc7, Caf1-180, Elp6, Dic1, CG13893, CG11883, jigr1, CG14990, wuho,
Top3beta, mtSSB, CG14414, Tsp42Ef, Hrs, VhaAC45, Gnptab, l(3)psg2, CG2082, beta-Man, ppk8, mRpL47, Kdm3, CG8176, noc, Cerk, Nelf-A, CG3337, CG14710, Usp10, Atx2, Pld, Chd64, Ulp1, Rpe,
CG10864, emc, Rcc1, MFS10, CG13896, tefu, arr, His4:CG33869, sgl, MED25, Hs6st, CD98hc, Thor, numb, Git, Elp2, Indy, Hil, CG9945, osp, Ire1, Mrm2, Rab14, ci, CG3638,
l(3)73Ah, Diedel, CG32163, CG2310, TppII, ND-MWFE, SPoCk, dachs, Not1, CheA29a, Nt5c, scyl, brk, Hsp70Ab, Hsp70Aa, boca, Vps13, c12.2, c12.1, nmo, Usp47, Pop4, CG33229, nub, Ythdc1,
CG12010, CG32195, CG15160, Orp8, eas, CG7120, msk, Arp3, FAM21, CG11180, CG46385, CG1532, tzn, CG3698, nod, lola, LpR2, CG42814, CG42813, mlt, chk, CG45092, Polr2H, CG11247, sta,
AGO1, RIOK2, GlnRS, DnaJ-1, Mms19, Kat60, CG8950, Mov10, Diap1, P58IPK, betaTub60D, LanB2, alc, CG43658, norpA, Khc, Eip78C, Pez, Gyc76C, CG42637, snRNP-U1-70K, CG8366, Sik3, Ptp99A, Clic,
goe, bs, rdx, tay, PolA2, CG31064, RhoGAP93B, CkIIbeta, Hsp83, CG14965, fray, Ets21C, kst, His4:CG33881, His4:CG33879, His4:CG33877, Drsl6, Bsg, prod, Usp15-31, Polr2F, Sin3A, r, Nemp, polo,
Lrch, Itpr, Hrb87F, B52, mtd, dikar, RasGAP1, mRpL33, NFAT, lbk, CG10731, ph-d, p38b, CG9008, Syp, Top1, Nup93-1, Bicra, CG30184, CG34253, CG33017, mRpS21, Droj2, CG11444, Dyrk2,
Sema5c, CG6785, CG6770, Ogdh, Ace, Imp, Socs16D, mim, CheB42c, Ptp10D, MESR3, CG31683, CG18858, CG15561, Fancm, dl, CG11686, Axs, trio, MtnA, CG8500, siz, chb, put, His4r,
CG33523, yps, tna, toc, Tapdelta, CG34250, shps, pum, bnl, mura, lectin-28C, tant, Jon65Ai, RpL7-like, JhI-21, CG34164, E2f1, CG15097, CG15082, Plp, CG7694, Ilk, Trmt112, spi, r-l,
dmrt93B, DIP-alpha, CG3860, Scm, Mcr, Dh44, wkd, jim, wcy, CG9630, CG10581, ari-2, Hph, ball, Khc-73, His2Av, Sarm, SREBP, Tl, hang, AnxB11, Ppa, mld, robo2, Hacl,
CG42354, CG31038, vimar, CG30156, CG17002, CG2790, CG12851, RpL34b, CG8132, PolA1, fra, Tie, CG11353, CG5455, CG31522, CG7029, Gbeta76C, CG8765, puml, TTLL12, vsg, SH3PX1, CG42524, slmo, Pglym78

Factor: Orc2 (Origin recognition complex subunit 2)
